Gene list: second-messenger-mediated signaling (GO:0019932)
Species: Caenorhabditis elegans
Database: WormEnrichr library GO Biological Process 2018
Set type: genes annotated to a Gene Ontology biological process

Genes (27):
ser-1 C01B10.3 cal-3 F43C9.2 tax-4 flp-7 ckk-1 K03A1.4 tax-6 srx-43 cal-4 rcan-1 gcy-9 R08D7.5 cal-5 ipp-5 B0563.7 nab-1 cal-2 unc-64 pat-10 cal-1 tnc-2 E02A10.3 cmd-1
inx-16 cal-8
